sumoylation by ranbp2 regulates transcriptional repression
Homo sapiens, Harmonizome dataset Biocarta Pathways

Link: http://cgap.nci.nih.gov/Pathways/BioCarta/h_ranbp2Pathway
Set type: pathway
Association: protein-pathway associations from curated pathways
Measurement: association by literature curation

Genes (14):
- RANBP2 (RAN binding protein 2)
- PIAS2 (protein inhibitor of activated STAT 2)
- SUMO1 (small ubiquitin like modifier 1)
- NUP62 (nucleoporin 62)
- HDAC4 (histone deacetylase 4)
- PIAS1 (protein inhibitor of activated STAT 1)
- HDAC1 (histone deacetylase 1)
- NUP214 (nucleoporin 214)
- HDAC9 (histone deacetylase 9)
- MDM2 (MDM2 proto-oncogene)
- NUP153 (nucleoporin 153)
- NUP210 (nucleoporin 210)
- RAN (RAN, member RAS oncogene family)
- HDAC6 (histone deacetylase 6)
